Adeno-associated virus 2 Srivastava/1982: curated Gene Ontology annotations
Source: UniProt-GOA
Evidence codes: IDA direct assay; IPI physical interaction

viral DNA genome replication (biological process, GO:0039693)
- Rep78 (Protein Rep78): involved in, IDA PMID:9525597
- Rep68 (Protein Rep68): involved in, IDA PMID:2159383

protein binding (molecular function, GO:0005515)
- Rep68: enables, IPI with UniProtKB:P03120 PMID:10982355; enables, IPI with UniProtKB:Q9NS56 PMID:11842245; enables, IPI with UniProtKB:Q9NXV2 PMID:17239418
